Set: Small First Pharyngeal Arch MP:0006341
Species: Mus musculus
Database: Enrichr library MGI Mammalian Phenotype Level 4 2024
Set type: genes associated with a phenotype
Resource: http://www.informatics.jax.org/

Genes (10):
Aldh1a2, Akap13, Itgb1, Mapk7, Aph1a, Rere, Kcnh2, Adam10, Efnb2, Foxo1
